Organism: Drosophila melanogaster
Source: Alliance of Genome Resources disease annotations
Evidence codes: IEA electronic annotation

Associated genes (1):
- siz (schizo): implicated, CEA (Mi{MIC}Iqsec<MI13078>|PBac{UAS-hIQSEC1.T343M.HA}unspecified) PMID:31607425; CEA (Mi{MIC}Iqsec<MI01727>|PBac{UAS-hIQSEC1.T343M.HA}unspecified) PMID:31607425; CEA (Mi{MIC}Iqsec<MI13078>|PBac{UAS-hIQSEC1.R321Q.HA}unspecified) PMID:31607425; 1 more | implicated via orthology, IEA based on IQSEC1 (Hsa)

Disease: intellectual developmental disorder with short stature and behavioral abnormalities
A syndrome characterized by intellectual disability, global developmental delay, short stature, aphasia, and hypotonia that has material basis in homozygous or compound heterozygous mutation in the IQSEC1 gene on chromosome 3p25.2-p25.1.
Identifier: DOID:0111674
Synonyms: IDDSSBA
Parent terms: is a autosomal recessive disease; is a intellectual disability; is a syndrome; is a Dwarfism
